Gene set: patent ductus arteriosus
Species: Homo sapiens
Database: Harmonizome dataset GAD Gene-Disease Associations
Description: OMIM mapping confirmed by DO. [SN]. (Human Disease Ontology, DOID_13832)
Set type: disease
Association: gene-disease associations curated from genetic association studies
Measurement: genetic association by data aggregation from genome-wide association and other genetic association studies

Genes (7):
CETP CRHR1 CYP2D6 LIPC PTGIS TFAP2B TRAF1
